Gene list: Carcinoma, Squamous Cell
Species: Homo sapiens
Database: Enrichr library PhenGenI Association 2021
Set type: genes mapped to variants associated with a trait
Resource: https://www.ncbi.nlm.nih.gov/gap/phegeni

Genes (51):
ADAMTS14, ARPC3P5, ATF1P1, BRCA2, BRIP1, CHEK2, CSMD1, DEF8, DNAH11, DTNBP1, ERBIN, FADS1, FOXP1, FTH1P5, GLULP5, GRXCR1, HAP1, HEATR3, HERC2, HLA-DQA1, IRF4, JUP, LRFN2, LSM3P2, MIR492,
NACA2, NCR3, OCA2, PRF1, PRKN, PTPN2, RALY, RNA5SP404, RPL21P119, RPL5P19, RPS15AP20, RPS2P21, SLC39A6, SLC45A2, SMG6, SPATA33, SRC, ST3GAL1, ST6GAL1, TBX5, TP63, TPRG1-AS2, TYR, UQCRHP1, VCAN,
XBP1
